Organism: Drosophila melanogaster
Source: Gene Ontology annotations
Aspect: biological process
Evidence codes: IBA biological aspect of ancestor; IEA electronic annotation; IGI genetic interaction; IMP mutant phenotype

Genes annotated directly (21):
- Efhc1.1 (EF-hand domain containing 1.1): involved in, IMP PMID:21835885; IBA
- kn (knot): involved in, IMP PMID:17825045
- babos (babos): involved in, IMP PMID:21903815
- trc (tricornered): involved in, IMP PMID:15479641; IEA
- ss (spineless): involved in, IMP PMID:17015425
- Fmr1 (Fragile X messenger ribonucleoprotein 1): involved in, IMP PMID:14530299
- Dlic (Dynein light intermediate chain): involved in, IMP PMID:18758451
- fry (furry): involved in, IMP PMID:15479641
- Lis-1 (Lissencephaly-1): involved in, IMP PMID:18758451
- Hecw (Hecw ubiquitin protein ligase): involved in, IBA
- sav (salvador): involved in, IGI with wts PMID:16906135
- wts (warts): involved in, IGI with sav PMID:16906135; IEA
- Rac1 (Rac1): involved in, IGI with Fmr1 PMID:14530299; IMP PMID:14530299
- vvl (ventral veins lacking): involved in, IMP PMID:21303851
- CadN (Cadherin-N): involved in, IMP PMID:21303851
- tutl (turtle): involved in, IMP PMID:19783736
- Dscam1 (Down syndrome cell adhesion molecule 1): involved in, IMP PMID:16474389; IMP PMID:17581959; IGI with Tbcd PMID:25653356
- unc-104 (uncoordinated-104): involved in, IMP PMID:23770702
- Nedd4 (Nedd4): involved in, IBA
- Efhc1.2 (EF-hand domain containing 1.2): involved in, IBA
- cv-c (crossveinless c): involved in, IMP PMID:20384791

Further genes annotated to more specific terms (13):
dar1, G9a, GM130, kat-60L1, Lrrk, lva, mir-124, nudC, nudE, Rab1, Sar1, Sec23, spas

GO term: regulation of dendrite morphogenesis
Any process that modulates the frequency, rate or extent of dendrite morphogenesis.
Identifier: GO:0048814
Parent terms: is a regulation of anatomical structure morphogenesis; is a regulation of dendrite development
Regulates: regulates dendrite morphogenesis
Child terms with annotated genes: negative regulation of dendrite morphogenesis (4); positive regulation of dendrite morphogenesis (11)
